Organism: Homo sapiens
Source: Harmonizome dataset DGIdb Drug Targets 2026
Set type: drug
Association: protein-drug associations by data aggregation and curation
Measurement: association by data aggregation

Genes (17):
- FKBP5 (FKBP prolyl isomerase 5)
- SLITRK5 (SLIT and NTRK like family member 5)
- SLC6A4 (solute carrier family 6 member 4)
- CYP3A5 (cytochrome P450 family 3 subfamily A member 5)
- HTR1B (5-hydroxytryptamine receptor 1B)
- SLC6A2 (solute carrier family 6 member 2)
- BDNF (brain derived neurotrophic factor)
- SCN5A (sodium voltage-gated channel alpha subunit 5)
- SLC6A3 (solute carrier family 6 member 3)
- ABCB1 (ATP binding cassette subfamily B member 1)
- ADRA1A (adrenoceptor alpha 1A)
- PPARD (peroxisome proliferator activated receptor delta)
- DRD1 (dopamine receptor D1)
- CYP1A2 (cytochrome P450 family 1 subfamily A member 2)
- CYP2D6 (cytochrome P450 family 2 subfamily D member 6 (gene/pseudogene))
- TP53 (tumor protein p53)
- CYP3A4 (cytochrome P450 family 3 subfamily A member 4)

Gene list: CLOMIPRAMINE
A dibenzoazepine that is 10,11-dihydro-5H-dibenzo[b,f]azepine which is substituted by chlorine at position 3 and in which the hydrogen attached to the nitrogen is replaced by a 3-(dimethylamino)propyl group. One of the more sedating tricyclic antidepressants, it is used as the hydrochloride salt for the treatment of depression as well as obsessive-compulsive disorder and phobias. (Chemical Entities of Biological Interest Ontology, CHEBI_47780)
Link: https://dgidb.org/results?searchType=drug&searchTerms=CLOMIPRAMINE
